KEGG 2019
Organism: Drosophila melanogaster
Source: FlyEnrichr
Each entry lists genes taking part in a curated pathway.

## Eip74EF
Genes: Ras85D, eIF5, Atg6

## Caffeine metabolism
Genes: Uro, AOX3, ry, AOX4, AOX1, AOX2

## Histidine metabolism
Genes: Aldh7A1, Aldh, CG31075, Hdc, Cndp2, shps, Aldh-III, CG11596

## Non-homologous end-joining
Genes: Fen1, Ku80, Irbp, mre11, rad50, DNAlig4

## Phenylalanine metabolism
Genes: Ddc, Got2, Tat, Hn, Got1, shps, Aldh-III, Hpd

## Phosphonate and phosphinate metabolism
Genes: Pect, CG33116, bbc, CG7149, Pcyt1, Pcyt2

## Riboflavin metabolism
Genes: primo-1, CG6656, Flad2, Argp, Rfk, Flad1, Acph-1

## Steroid biosynthesis
Genes: Lip4, CG11406, CG8112, CG11162, Lip3, CG18301

## Sulfur metabolism
Genes: shop, CG30022, CG7789, CG15743, Sqor, sprt, Papss, CG12279

## Sulfur relay system
Genes: Uba4, Urm1, Mocs2A, Nfs1, Ctu1, Ctu2, CG12279, Mocs2B

## Synthesis and degradation of ketone bodies
Genes: SCOT, Hmgs, Acat1, Acat2, CG13377, Hmgcl, sro

## Vitamin B6 metabolism
Genes: CG11899, CG31473, CG12237, Pdxk, sgll, CG14212

## l(2)35Bd
Genes: CG4733, tsu, HBS1, Cbp80, CG32568, PpN58A, mRNA-cap

